Organism: Homo sapiens
Source: Human Phenotype Ontology gene annotations

Genes with this phenotype in their diseases (1):
- NDRG1 (N-myc downstream regulated 1): Charcot-Marie-Tooth disease type 4D (OMIM:601455)

Phenotype: Intraaxonal accumulation of curvilinear autofluorescent lipopigment storage material
Curvilinear intracellular accumulation of autofluorescent lipopigment storage material within axons.
Identifier: HP:0006916
Parent terms: is a Curvilinear intracellular accumulation of autofluorescent lipopigment storage material
